Bacillus mycoides: curated Gene Ontology annotations
Source: UniProt-GOA
Evidence codes: ISS sequence or structural similarity

cytoplasm (cellular component, GO:0005737)
- gyrB (DNA gyrase subunit B): located in, ISS
